Organism: Homo sapiens
Source: miEAA, miRTarBase mature

microRNAs (3):
- hsa-miR-148b-3p
- hsa-miR-19a-3p
- hsa-miR-335-5p

microRNA set: NPEPL1
